# Small Intestine-intestinal Crypt Stem Cell Of Small Intestine

Organism: Homo sapiens
Source: Enrichr library Tabula Sapiens
Set type: marker genes of a cell type
Resource: https://tabula-sapiens-portal.ds.czbiohub.org/

Genes (100):
- ACTG1 (actin gamma 1)
- AGR2 (anterior gradient 2, protein disulphide isomerase family member)
- ANXA2 (annexin A2)
- CCL25 (C-C motif chemokine ligand 25)
- CLDN3 (claudin 3)
- CLDN4 (claudin 4)
- COX4I1 (cytochrome c oxidase subunit 4I1)
- COX7C (cytochrome c oxidase subunit 7C)
- EEF1A1 (eukaryotic translation elongation factor 1 alpha 1)
- EEF1B2 (eukaryotic translation elongation factor 1 beta 2)
- ELF3 (E74 like ETS transcription factor 3)
- EPCAM (epithelial cell adhesion molecule)
- FABP1 (fatty acid binding protein 1)
- FTL (ferritin light chain)
- GADD45A (growth arrest and DNA damage inducible alpha)
- GAPDH (glyceraldehyde-3-phosphate dehydrogenase)
- GSTA1 (glutathione S-transferase alpha 1)
- GSTP1 (glutathione S-transferase pi 1)
- HBEGF (heparin binding EGF like growth factor)
- JUN (Jun proto-oncogene, AP-1 transcription factor subunit)
- KLF6 (KLF transcription factor 6)
- KRT18 (keratin 18)
- KRT19 (keratin 19)
- KRT8 (keratin 8)
- LGALS3 (galectin 3)
- LGALS4 (galectin 4)
- MT-ATP6 (mitochondrially encoded ATP synthase 6)
- MT-CO1 (mitochondrially encoded cytochrome c oxidase I)
- MT-CO2 (mitochondrially encoded cytochrome c oxidase II)
- MT-CO3 (mitochondrially encoded cytochrome c oxidase III)
- MT-CYB (mitochondrially encoded cytochrome b)
- MT-ND1 (mitochondrially encoded NADH dehydrogenase 1)
- MT-ND2 (mitochondrially encoded NADH dehydrogenase 2)
- MT-ND3 (mitochondrially encoded NADH dehydrogenase 3)
- MT-ND4 (mitochondrially encoded NADH dehydrogenase 4)
- MT-ND5 (mitochondrially encoded NADH dehydrogenase 5)
- OLFM4 (olfactomedin 4)
- PHGR1 (proline, histidine and glycine rich 1)
- PHLDA2 (pleckstrin homology like domain family A member 2)
- PIGR (polymeric immunoglobulin receptor)
- PLAUR (plasminogen activator, urokinase receptor)
- RAB11FIP1 (RAB11 family interacting protein 1)
- RACK1 (receptor for activated C kinase 1)
- REG1A (regenerating family member 1 alpha)
- RPL10A (ribosomal protein L10a)
- RPL11 (ribosomal protein L11)
- RPL12 (ribosomal protein L12)
- RPL13A (ribosomal protein L13a)
- RPL14 (ribosomal protein L14)
- RPL18 (ribosomal protein L18)
- RPL18A (ribosomal protein L18a)
- RPL19 (ribosomal protein L19)
- RPL21 (ribosomal protein L21)
- RPL26 (ribosomal protein L26)
- RPL27A (ribosomal protein L27a)
- RPL28 (ribosomal protein L28)
- RPL29 (ribosomal protein L29)
- RPL3 (ribosomal protein L3)
- RPL30 (ribosomal protein L30)
- RPL31 (ribosomal protein L31)
- RPL32 (ribosomal protein L32)
- RPL34 (ribosomal protein L34)
- RPL35 (ribosomal protein L35)
- RPL35A (ribosomal protein L35a)
- RPL36 (ribosomal protein L36)
- RPL37 (ribosomal protein L37)
- RPL37A (ribosomal protein L37a)
- RPL39 (ribosomal protein L39)
- RPL41 (ribosomal protein L41)
- RPL6 (ribosomal protein L6)
- RPL7A (ribosomal protein L7a)
- RPL8 (ribosomal protein L8)
- RPLP0 (ribosomal protein lateral stalk subunit P0)
- RPLP1 (ribosomal protein lateral stalk subunit P1)
- RPLP2 (ribosomal protein lateral stalk subunit P2)
- RPS11 (ribosomal protein S11)
- RPS14 (ribosomal protein S14)
- RPS15 (ribosomal protein S15)
- RPS15A (ribosomal protein S15a)
- RPS18 (ribosomal protein S18)
- RPS19 (ribosomal protein S19)
- RPS2 (ribosomal protein S2)
- RPS21 (ribosomal protein S21)
- RPS23 (ribosomal protein S23)
- RPS24 (ribosomal protein S24)
- RPS27 (ribosomal protein S27)
- RPS28 (ribosomal protein S28)
- RPS29 (ribosomal protein S29)
- RPS3 (ribosomal protein S3)
- RPS3A (ribosomal protein S3A)
- RPS4X (ribosomal protein S4 X-linked)
- RPS5 (ribosomal protein S5)
- RPS6 (ribosomal protein S6)
- RPS8 (ribosomal protein S8)
- RPS9 (ribosomal protein S9)
- S100A6 (S100 calcium binding protein A6)
- SPINK1 (serine peptidase inhibitor Kazal type 1)
- TMSB10 (thymosin beta 10)
- TPT1 (tumor protein, translationally-controlled 1)
- TSPAN8 (tetraspanin 8)
